Organism: Sus scrofa
Source: Gene Ontology annotations
Aspect: biological process
Evidence codes: IEA electronic annotation; ISS sequence or structural similarity

Genes annotated directly (1):
- APOE (apolipoprotein E): involved in, IEA; ISS

Further genes annotated to more specific terms (2):
- APOC2 (apolipoprotein C2)
- APOC3 (apolipoprotein C3)

GO term: triglyceride-rich lipoprotein particle clearance
The process in which a triglyceride-rich lipoprotein particle is removed from the blood via receptor-mediated endocytosis and its constituent parts degraded.
Identifier: GO:0071830
Parent terms: is a plasma lipoprotein particle clearance
Child terms with annotated genes: chylomicron remnant clearance (3); intermediate-density lipoprotein particle clearance (1)
